Organism: Sus scrofa
Source: Gene Ontology annotations
Aspect: molecular function
Evidence codes: IBA biological aspect of ancestor; IEA electronic annotation

Genes annotated directly: enables, IEA; IBA (4):
PRMT2, PRMT7, PRMT3, PRMT6

Genes annotated directly: enables, IEA (7):
CARM1, FBXO11, LOC106509183, PRMT1, PRMT5, PRMT8, PRMT9

Further genes annotated to more specific terms (2):
NDUFAF7, METTL23

GO term: protein-arginine N-methyltransferase activity
Catalysis of the reaction: S-adenosyl-L-methionine + (protein)-arginine = S-adenosyl-L-homocysteine + (protein)-N-methyl-arginine.
Identifier: GO:0016274
Synonyms: PRMT activity
Parent terms: is a protein methyltransferase activity; is a arginine N-methyltransferase activity
Child terms with annotated genes: protein-arginine omega-N monomethyltransferase activity (4); protein-arginine omega-N asymmetric methyltransferase activity (8); protein-arginine omega-N symmetric methyltransferase activity (3); histone H3R17 methyltransferase activity (1); histone H4R3 methyltransferase activity (4); histone H3R2 methyltransferase activity (3); histone H2AR3 methyltransferase activity (1)
